Organism: Homo sapiens
Source: Harmonizome dataset GAD Gene-Disease Associations
Set type: disease
Association: gene-disease associations curated from genetic association studies
Measurement: genetic association by data aggregation from genome-wide association and other genetic association studies

Genes (28):
ACE, ADRB2, BDNF, CDH22, CDKAL1, DRD2, DRD4, FTO, GHR, HHEX, IDE, IL6, INSIG2, LEP, LEPR, LIN28B, MAOA, MMP9, MTNR1B, NCOA5, PPARG, PPARGC1A, PREX1, SLC12A5, SLC6A3,
SLC6A4, TGFB1, VDR

Gene set: bmi
An indicator of body density as determined by the relationship of BODY WEIGHT to BODY HEIGHT. BMI=weight (kg)/height squared (m2). BMI correlates with body fat (ADIPOSE TISSUE). Their relationship varies with age and gender. For adults, BMI falls into these categories: below 18.5 (underweight); 18.5-24.9 (normal); 25.0-29.9 (overweight); 30.0 and above (obese). (National Center for Health Statistics, Centers for Disease Control and Prevention) (Experimental Factor Ontology, EFO_0004340)
